Organism: Mus musculus
Source: MSigDB 2026.2.Mm, tumour phenotype ontology

Members (40):
Soat1, Kitl, Rigi, Dnmt3a, Hr, Alox15, Zfand2b, Tnfrsf13b, Nf1, Mcm4, Hmga1, Arid4a, Gpx7, Spi1, Blnk, Phf6, Pten, Crebbp, Bub1b, Cebpa, Rbm15, Asxl1, Chordc1, Etv6, Cdkn2a,
Samd9l, Atm, Ikzf1, Sipa1, Irf8, Esr2, Fli1, Nfe2, Rad50, Ctsg, Trp53, Tet2, Tusc2, Kmt2a, Smap1

Gene set: MPT_INCREASED_LEUKEMIA_INCIDENCE
higher than normal incidence of a cancer characterized by progressive proliferation of abnormal leukocytes in hematopoietic tissues, organs and blood
Exact source: MP:0002026
